# Chromosome 17

Organism: Mus musculus
Source: miEAA, miRBase Chromosomes precursor

microRNAs (44):
- mmu-mir-6977
- mmu-mir-6976
- mmu-mir-6974
- mmu-mir-12188
- mmu-mir-7667
- mmu-mir-7218
- mmu-mir-877
- mmu-mir-5125
- mmu-mir-8094
- mmu-mir-3547
- mmu-mir-6967-1
- mmu-mir-12190
- mmu-mir-6970
- mmu-mir-6966
- mmu-mir-693
- mmu-mir-6967-2
- mmu-mir-6420
- mmu-mir-6969
- mmu-mir-219c
- mmu-mir-6965
- mmu-mir-3083
- mmu-mir-7217
- mmu-mir-3083b
- mmu-mir-219a-1
- mmu-mir-5709
- mmu-mir-7216
- mmu-mir-12189
- mmu-mir-6968
- mmu-mir-6978
- mmu-mir-1894
- mmu-mir-7677
- mmu-mir-6971
- mmu-mir-99b
- mmu-mir-125a
- mmu-let-7e
- mmu-mir-692-1
- mmu-mir-3082
- mmu-mir-6972
- mmu-mir-1195
- mmu-mir-7214
- mmu-mir-5134
- mmu-mir-7b
- mmu-mir-6975
- mmu-mir-6973a
